Lopinavir
Homo sapiens, DSigDB

Evidence: text mining of abstracts

Genes named with it (10):
- ABCC2 (ATP binding cassette subfamily C member 2): PMID 20139798, 24727459, 20238377, 20590614, 22498895, 22027652
- AGRP (agouti related neuropeptide): PMID 23936029, 21801351, 22516873, 21752731, 22770231, 23028623
- CD4 (CD4 molecule): PMID 21914677, 22692090, 22555165, 23315674, 20397305, 20726906
- CDT1 (chromatin licensing and DNA replication factor 1): PMID 21212519, 22308076, 20653355, 22114961, 22472986, 23528223
- CYGB (cytoglobin): PMID 20653355, 22114961, 22472986, 22421793, 22550269, 22358082
- HLP (hyperkeratosis lenticularis perstans): PMID 21491455, 20878151, 24950369, 21953914, 22421793, 20686242
- NFKBIL1 (NFKB inhibitor like 1): PMID 24950369, 20139798, 21861202, 22477766, 23461378, 20102298
- NLRP2 (NLR family pyrin domain containing 2): PMID 23912865, 24557728, 21314993, 22966845, 22044854, 22398568
- PR@: PMID 22331593, 21741133, 21150558, 21446746, 20410281, 21875619
- SLCO1A2 (solute carrier organic anion transporter family member 1A2): PMID 23461378, 20102298, 22498895, 20051929, 20051929, 20015290
